GO term: spermatid development
Species: Macaca mulatta
Database: Gene Ontology annotations
Description: The process whose specific outcome is the progression of a spermatid over time, from its formation to the mature structure.
Identifier: GO:0007286
Synonyms: spermatid cell development; spermiogenesis
Parent terms: is a germ cell development; part of spermatid differentiation
Child terms with annotated genes: acrosome assembly (20); spermatid nucleus differentiation (16); sperm individualization (2); sperm capacitation (23); sperm flagellum assembly (40); manchette assembly (6); manchette disassembly (1); intramanchette transport (1)
Aspect: biological process
Evidence codes: IBA biological aspect of ancestor; IEA electronic annotation

Genes annotated directly: involved in, IEA (33):
PDCL2 TUBA8 FNDC8 ING2 CCIN ACRBP SPATA16 EPC1 SOX30 MEIOC SUN5 DDX25 NECTIN2 YTHDC2 TDRD5 KAT5 CCDC146 TNP1 SEPTIN12 PIWIL3 CEP57 SEPTIN14 TSSK4 IQCN NME5
FXR1 CCDC62 ADGRG2 PIWIL1 CCDC159 ACTL7A CCDC181 ADAD2

Genes annotated directly: involved in, IBA (13):
A0A5F7ZRD9, CIMAP1C, CIMAP1D, FAM9B, FAM9C, FNDC3A, LOC699789, RFX2, RSPH1, SEC23IP, SYCP3, TSSK6, ZMYND15

Genes annotated directly: involved in, IBA; IEA (11):
F7GGJ1, ADGB, SPINK2, TSSK2, LOC107000561, PRM2, TSSK3, GALNTL5, CDYL, TTC21A, CCDC42

Further genes annotated to more specific terms (86):
CFAP97D1, DRC9, SLC26A3, PSME4, ARMC2, DNALI1, CATSPERB, SEMG2, RSPH6A, SPEF2, GK2, MNS1, PRM1, YIF1B, CFAP65, DYDC1, CEP131, TMPRSS12, ABHD2, CCER1, CCDC136, VDAC3, CHD5, CATSPERE, SPPL2C,
PFN4, DZIP1, MEIG1, TNP2, GARIN1A, CABYR, DNAH3, TTLL1, CATSPER3, IQCF1, ROPN1B, SPAG17, SPEM1, CFAP43, CFTR, ACTL9, CFAP58, SPACA1, CCR6, CFAP61, EFCAB9, ROPN1L, CFAP157, PRKACA, DEFB1,
ZMYND12, CFAP20, ARMC12, A0A5F8AN13, A0A5F8AV76, AGFG1, ELSPBP1, TPGS1, DNAH7, ROPN1, PYGO1, CFAP47, DNHD1, LRRC46, BRDT, TTLL5, CHN2, CATSPERZ, CFAP206, ZPBP, ZPBP2, AGFG2, CATSPER4, TBC1D21, BBOF1,
CFAP54, CYLC1, TTC12, STK33, CFAP44, H2BC1, SLC9A8, VPS13B, DNAH1, DRC7, PCSK4
